Organism: Homo sapiens
Source: Enrichr library PhenGenI Association 2021
Set type: genes mapped to variants associated with a trait
Resource: https://www.ncbi.nlm.nih.gov/gap/phegeni

Genes (25):
ADAMTS20, ADIPOR2, BTF3P11, CAPZA3, CIPC, CPA6, DACH1, FHIT, HLA-A, IRF2BPL, KCTD12, LINC01592, LINC01947, NELL1, PIK3CG, PREX2, PRKAR2B, REXO1L6P, RFESD, RPL26P17, RPL36AP31, RPL7P6, RPLP0P9, SUMO2P11, ZNF521

Set: Anticonvulsants
